microRNA: hsa-miR-362-5p
Species: Homo sapiens
Database: DIANA-TarBase v9

Targets supported by Chimeric fragments (3):
HNRNPUL1, ZNF875, MTA1

Targets supported by HITS-CLIP (268):
MCM6, HSPA4, OLA1, FAT4, CSE1L, SMARCA5, ARHGAP10, GTPBP2, ATXN1, USP34, TTN, SF3B4, ETFDH, UBE2V1, RNF11, AMOTL1, TJP1, TIMP3, RGS7BP, MYLK, BAG1, CASC3, PPM1L, ADRB2, KCNS2,
KMT2A, ABCD4, UBE3A, ACSL6, SPEN, RUNX1T1, ENSG00000256206, NCOA2, MFF, NCOR1, LUC7L3, GHITM, TMTC2, PHF14, RILPL1, ZZEF1, FEM1B, GPBP1, RASSF8, PREX1, GTF3C3, IGF1R, SLC38A9, IPO9, KAT6B,
PTBP2, CHTF8, LPCAT4, ARL5B, PAPSS2, OAZ2, RALGAPB, EPAS1, SGTB, MRPS10, GMPS, NR3C1, RHOC, PEDS1-UBE2V1, SENP3-EIF4A1, KAT6A, NBEA, CNKSR3, SEPTIN11, PABPC1, GPR75, PNN, NRIP1, CANX, MDK,
SPRED2, TLE4, KIAA0232, BCL2L11, COL4A2, DOCK5, PKN2, PEX5L, FAH, DHX15, PHACTR1, ITGB5, SLC22A17, RBFOX2, B3GALT2, EVL, GTPBP4, H2AJ, SPTAN1, DDX3X, RNF144A, PTPRK, FUT9, ACACA, NSUN3,
RPL36AL, ESPN, HMG20A, MEN1, HAPSTR1, PRKACB, SKP1, EPRS1, NLE1, ENSG00000291303, SLC44A1, TAF11, DNAJC2, ALDH9A1, FLII, SHOC2, ATP6AP2, PSMD12, PDK4, ROCK2, USP14, EIF4ENIF1, BCLAF3, CAPN2, MGAT4A,
USP47, TENM4, ABHD14A-ACY1, KCNJ10, CCDC47, TIAL1, UBE4A, DOP1A, OAS1, CHD7, PCM1, FAR1, CEP250, PLD1, DENND5A, COPB1, DDX17, CHD8, MARCHF7, AMD1, RBMS1, SCN2A, PTPRD, AP2B1, PRRC2B,
LDB1, KMT2C, BPGM, FAM117B, PDZD8, ARHGEF7, LSG1, SRC, ADORA2B, PLPPR1, MYL9, SEMA3C, TFG, ETS2, SEC31B, FNBP4, SPOCK2, SPART, INTS8, PREPL, ENSG00000272772, PCDHB3, CADM2, CSTF1, RAP1B,
NPEPPS, EBF2, RABL3, PREP, PRP4K, DCUN1D1, YTHDF3, ZNF410, TRIM9, SNRPB2, NAA50, DYRK2, FAT3, MFHAS1, RETREG2, CUL4B, PARP6, OSTM1, GTF2E2, CCNT2, IMPDH1, KHDRBS3, UBN1, GBF1, ECI2,
KIF1C, PGBD4, ENSG00000288520, COL5A1, CDKL5, TSC2, ACY1, GLB1, QKI, ST6GAL1, EP300, CLSTN3, MYO6, MAST2, DERPC, SPIN4, ZSCAN29, AGBL4, CALCOCO2, PHLDB2, RREB1, ASH1L, FZD3, DDX42, THAP12,
SHC1, ROBO1, MSH6, MED13L, HSPE1-MOB4, GABBR2, ACTR3, ZC3H12A, FBXL20, HIVEP2, NELL2, CCPG1, LRPPRC, AARS1, FGFR1OP2, TM7SF3, LIN7C, SLC25A6, SCD, CNBP, GLG1, NHLRC2, ZMYM6, PPP6R3, CSRP1,
NEDD4L, MYCBP2, TRIP12, ZBTB14, RGS7, TOP2A, WWC3, NEXMIF, E2F3, LARP1, FAM20B, RBM33, MARS1, NAA15, SEMA4F, G3BP2, PIGN, ENSG00000258653

Targets supported by HITS-CLIP, Luciferase Reporter Assay (1):
- CYLD (CYLD lysine 63 deubiquitinase)

Targets supported by HITS-CLIP, PAR-CLIP (21):
NUP205 SATB1 ZSWIM6 MARCKS ARPC2 PGRMC2 TET2 AUTS2 USP37 SENP3 EIF2S2 SPOPL MOB4 CTCF GPI EPC2 SEC23B GSTK1 NR1D2 HDLBP CRB2

Targets supported by HITS-CLIP, qCLASH (2):
HMGA2, NUP155

Targets supported by PAR-CLIP (377):
ACAT1, ACSL1, ADAMTS17, AHCY, AHR, AKAP9, AKT3, ANKRD52, ANXA4, APMAP, ARB2A, ARF5, ARHGAP45, ARHGAP5, ARID1B, ARL8A, ATL2, ATP5F1A, ATP5F1B, ATP5MC3, ATP8B2, ATRN, ATXN1L, AUP1, BICRAL,
BMI1, BRPF1, BTBD1, CANT1, CASP7, CBX6, CCDC134, CCDC18, CCDC71L, CCND2, CCNE2, CCT4, CD200R1, CD47, CDC34, CDC42EP3, CDC45, CDK1, CDK17, CDK4, CDKN1B, CDON, CDV3, CFL1, CLDN12,
CLOCK, CLSTN1, CNOT3, CNOT7, COPZ1, CPSF7, CSNK1G3, CTBP1, CTDSPL2, CXCL16, CYB5R4, DCAF12, DDX3Y, DDX5, DHRS7, DNAJB2, DPF2, DPM1, DYNLL1, EEF2, EFCAB7, EHMT1, EIF3A, EIF3D, EIF3H,
EIF4E, EIF4EBP2, ENSG00000249209, ENSG00000254692, EPC1, ERBIN, EXOC3, FADS2, FAM162A, FARP2, FBXL13, FMR1, FNIP1, FOS, FOXC1, FOXK1, FOXM1, FOXP2, FRY, FSTL5, FUBP1, FXR2, G3BP1, GATAD2A, GATAD2B,
GFI1, GMPPB, GNAI2, GNAI3, GOLGA2, GOLGA7, GORASP1, GORASP2, GPATCH1, GPR180, GRAMD1A, GRIN1, GTPBP3, GYS2, H2BC21, H2BC5, H3C14, H3C15, H4C16, HDGF, HERC2, HIST2H3PS2, HIVEP1, HNRNPDL, HNRNPF,
HNRNPH1, HOMER1, HOXD13, HSP90AB1, HSPA8, HUWE1, ILF2, INIP, INPP4A, INPPL1, INSR, IPMK, IPO7, IRS1, ITSN2, JADE1, KCMF1, KCNJ13, KDM5C, KDM7A, KHSRP, KIF13A, KLF11, KLHDC4, KMT5B,
KMT5C, KPNA5, LCP1, LEMD3, LOC112694756, LRRC59, LTA4H, LTAP1, LUZP1, MAF1, MAFB, MAGI1, MAML1, MAP10, MAP3K1, MAPRE1, MAT2A, MKI67, MMADHC, MOB1A, MPZL1, MR1, MRPL27, MRPS16, MRPS2,
MSI2, MSN, MT-ND3, MT-ND4, MTHFD2, MYH2, MYH9, MYO9B, NAA25, NACC1, NAE1, NAP1L1, NARS1, NCOA6, NDUFB10, NDUFS1, NECTIN2, NEURL1, NIBAN2, NME1, NOP2, NRP1, NSD1, NSD3, NT5DC2,
NTNG1, OAS2, OGT, OSBPL9, PA2G4, PABPC3, PAPOLA, PARD6B, PARP1, PATL1, PCBP1, PCDH10, PCGF5, PCNA, PDCD11, PDE6C, PDGFRL, PDP1, PIK3R4, PITPNB, PITPNM1, PLD2, PLEC, PLEKHM3, PMAIP1,
POLH, POLR2C, POLR2J3, PPM1D, PPP2R2A, PRR14L, PSMC6, PSMD11, PSME1, PSMG4, PTBP1, PTCH1, PUF60, PYCR3, RAB14, RAB2A, RAB8B, RAD21, RAD51AP1, RASGRP2, RASSF7, RBM15B, RBMX, RCC2, REST,
RFC1, RHOA, RIPK2, RNF167, RNF169, RNF44, RO60, RPAP3, RPL26, RPL36, RPL38, RPL5, RPS19, RTRAF, SACK1D, SACS, SARS1, SEMA6A, SEPHS1, SEPTIN7, SERINC1, SERTAD2, SET, SETD2, SETX,
SF1, SF3B1, SH2B3, SH3GL1, SH3KBP1, SHISA5, SLC25A3, SLC25A36, SLC30A1, SLC35A1, SLC35F2, SMARCB1, SMC2, SON, SPAG5, SPECC1L, SPPL3, SPRED1, SPRR2A, SPTLC2, SRSF1, SSBP3, SSU72, STAB1, STIP1,
STK4, STOML2, STRIP2, STRN3, SUGP2, SUGT1, TAF15, TALDO1, TAOK1, TBC1D2B, TBC1D31, TBL1XR1, TCF20, TEX10, TMBIM1, TMCC1, TMEM116, TMTC3, TNRC6A, TNRC6B, TNRC6C, TOMM40, TOMM5, TOR1AIP2, TP53INP1,
TPM1, TRA2A, TRABD, TRIM46, TRIM71, TSN, TSPAN9, TUBB, TXN2, UBAP2L, UBE2E1, UBE3C, UBN2, UBTF, UBXN6, UQCRB, UQCRC2, VASH1, VDR, VKORC1L1, WDR33, WDR6, WDR77, WDR82, WDR89,
WTIP, WWC2, XIAP, XPO4, YEATS2, YIPF2, YRDC, YTHDF1, YWHAH, ZBED6, ZBTB10, ZBTB20, ZBTB38, ZBTB43, ZC3H13, ZNF106, ZNF107, ZNF266, ZNF280D, ZNF346, ZNF503, ZNF518A, ZNF549, ZNF618, ZNF621,
ZNF644, ZNF804B

Targets supported by qCLASH (7):
SLC35A5 MT-ND4L FBXW8 ZNF100 PAIP1 FAM8A1 KDM3B
